Organism: Mus musculus
Source: PathWhiz, Enrichment Map gene sets
Note: members projected from human orthologs

Genes (21):
Acaca Acat1 Acot12 Acss2 Acyp1 Akr1b1 Aldh2 Dlat Dld Glo1 Grhpr Hagh Ldha Ldhd Mdh1 Me1 Pck1 Pcx Pdha1 Pdhb Pklr

Pathway: Pyruvate Dehydrogenase Complex Deficiency
Identifier: PW000117
